Organism: Homo sapiens
Source: Harmonizome dataset Pathway Commons Protein-Protein Interactions
Set type: interacting protein
Association: protein-protein associations from low-throughput or high-throughput protein-protein interaction data
Measurement: association by data aggregation

Genes (31):
- GRK5 (G protein-coupled receptor kinase 5)
- ZBTB17 (zinc finger and BTB domain containing 17)
- FBXW7 (F-box and WD repeat domain containing 7)
- NMI (N-myc and STAT interactor)
- GSK3B (glycogen synthase kinase 3 beta)
- KAT5 (lysine acetyltransferase 5)
- SP1 (Sp1 transcription factor)
- NGFR (nerve growth factor receptor)
- CDK5 (cyclin dependent kinase 5)
- CDK2 (cyclin dependent kinase 2)
- CDKN2A (cyclin dependent kinase inhibitor 2A)
- CSNK2A1 (casein kinase 2 alpha 1)
- YEATS4 (YEATS domain containing 4)
- CSNK2A2 (casein kinase 2 alpha 2)
- AURKA (aurora kinase A)
- UBC (ubiquitin C)
- CCNA2 (cyclin A2)
- MXD1 (MAX dimerization protein 1)
- HDAC2 (histone deacetylase 2)
- HDAC5 (histone deacetylase 5)
- NTRK1 (neurotrophic receptor tyrosine kinase 1)
- SIRT1 (sirtuin 1)
- TRIM32 (tripartite motif containing 32)
- MTOR (mechanistic target of rapamycin kinase)
- CCNB1 (cyclin B1)
- SLC1A2 (solute carrier family 1 member 2)
- CDK1 (cyclin dependent kinase 1)
- MAX (MYC associated transcriptional regulator X)
- PIAS2 (protein inhibitor of activated STAT 2)
- HDAC1 (histone deacetylase 1)
- YAF2 (YY1 associated factor 2)

Gene set: MYCN
v-myc avian myelocytomatosis viral oncogene neuroblastoma derived homolog. This gene is a member of the MYC family and encodes a protein with a basic helix-loop-helix (bHLH) domain. This protein is located in the nucleus and must dimerize with another bHLH protein in order to bind DNA. Amplification of this gene is associated with a variety of tumors, most notably neuroblastomas. Multiple alternatively spliced transcript variants encoding different isoforms have been found for this gene. [provided by RefSeq, Jun 2014] (NCBI Entrez Gene Database, 4613)
Link: http://www.ncbi.nlm.nih.gov/gene/4613
